# positive regulation of trophoblast cell migration

Organism: Sus scrofa
Source: Gene Ontology annotations
Aspect: biological process
Evidence codes: IEA electronic annotation

Any process that activates or increases the frequency, rate or extent of trophoblast cell migration.

Genes annotated directly: involved in, IEA (4):
VEGFA, SYDE1, SMURF2, ACVR1B

Identifier: GO:1901165
Synonyms: up regulation of trophoblast cell migration; up-regulation of trophoblast cell migration; upregulation of trophoblast cell migration
Parent terms: is a positive regulation of cell migration; is a positive regulation of developmental process; is a positive regulation of multicellular organismal process; is a regulation of trophoblast cell migration; is a positive regulation of reproductive process
Regulates: positively regulates trophoblast cell migration
